Gene set: Slowed saccades
Species: Homo sapiens
Database: Enrichr library DisGeNET
Set type: genes associated with a disease
Resource: https://www.disgenet.org

Genes (17):
AFG3L2, ALS2, ATP13A2, ATXN1, ATXN2, ATXN7, ATXN8, ATXN8OS, ELOVL5, FBXO7, GJC2, NOP56, PDYN, PEX2, PIK3R5, TMEM240, VAMP1
